Organism: Candida albicans SC5314
Source: Gene Ontology annotations
Aspect: molecular function
Evidence codes: IEA electronic annotation

Genes annotated directly (1):
- CAALFM_C106800WA (decapping nuclease): enables, IEA

GO term: 5'-hydroxyl dinucleotide hydrolase activity
Catalysis of the hydrolysis of phosphodiester bonds in 5'OH-RNA according to the reaction 5'OH-NpN-RNA + H20 = 5'OH-NpN + 5'P-RNA, where NpN represents a dinucleotide.
Identifier: GO:0140432
Parent terms: is a RNA exonuclease activity
